Organism: Caenorhabditis elegans
Source: Gene Ontology annotations
Aspect: molecular function
Evidence codes: IBA biological aspect of ancestor; IEA electronic annotation

Genes annotated directly (2):
- F13G3.7 (SLC (SoLute Carrier) homolog): enables, IEA; IBA
- Y43C5B.3 (SLC (SoLute Carrier) homolog): enables, IEA; IBA

GO term: branched-chain amino acid transmembrane transporter activity
Enables the transfer of branched-chain amino acids from one side of a membrane to the other. Branched-chain amino acids are amino acids with a branched carbon skeleton without rings.
Identifier: GO:0015658
Synonyms: branched-chain aliphatic amino acid transmembrane transporter activity; branched-chain aliphatic amino acid transporter activity
Parent terms: is a carboxylic acid transmembrane transporter activity
